Compound: OXYTETRACYCLINE HYDROCHLORIDE
Species: Homo sapiens
Database: DSigDB
Evidence: approved drug, ChEMBL activity

Targets (7):
- ALDH1A1 (aldehyde dehydrogenase 1 family member A1): Potency 28183.8 nM
- ESR1 (estrogen receptor 1): Potency 35481.3 nM
- GLS (glutaminase): Potency 3548.1 nM
- HPGD (15-hydroxyprostaglandin dehydrogenase): Potency 7079.5 nM
- HSD17B10 (hydroxysteroid 17-beta dehydrogenase 10): Potency 6309.6 nM
- POLK (DNA polymerase kappa): Potency 3358.7 nM
- VDR (vitamin D receptor): Potency 50118.7 nM
